# atrioventricular node development

Organism: Rattus norvegicus
Source: Gene Ontology annotations
Aspect: biological process
Evidence codes: IEA electronic annotation; ISO sequence orthology

The process whose specific outcome is the progression of the atrioventricular (AV) node over time, from its formation to the mature structure. The AV node is part of the cardiac conduction system that controls the timing of ventricle contraction by receiving electrical signals from the sinoatrial (SA) node and relaying them to the His-Purkinje system.

Genes annotated directly (2):
- Nkx2-5 (NK2 homeobox 5): involved in, ISO
- Notch1 (notch receptor 1): involved in, IEA; ISO

Further genes annotated to more specific terms (4):
Bmpr1a Kcnj8 Maml1 Tbx5

Identifier: GO:0003162
Synonyms: AV node development
Parent terms: is a cardiac muscle tissue development; part of cardiac conduction system development
Child terms with annotated genes: atrioventricular node cell differentiation (5)
